# mir1915

Organism: Homo sapiens
Source: Harmonizome dataset GeneRIF Biological Term Annotations
Set type: biological term
Association: gene-biological term associations from literature-supported statements describing functions of genes
Measurement: association by literature curation

microRNA 1915. microRNAs (miRNAs) are short (20-24 nt) non-coding RNAs that are involved in post-transcriptional regulation of gene expression in multicellular organisms by affecting both the stability and translation of mRNAs. miRNAs are transcribed by RNA polymerase II as part of capped and polyadenylated primary transcripts (pri-miRNAs) that can be either protein-coding or non-coding. The primary transcript is cleaved by the Drosha ribonuclease III enzyme to produce an approximately 70-nt stem-loop precursor miRNA (pre-miRNA), which is further cleaved by the cytoplasmic Dicer ribonuclease to generate the mature miRNA and antisense miRNA star (miRNA*) products. The mature miRNA is incorporated into a RNA-induced silencing complex (RISC), which recognizes target mRNAs through imperfect base pairing with the miRNA and most commonly results in translational inhibition or destabilization of the target mRNA. The RefSeq represents the predicted microRNA stem-loop. [provided by RefSeq, Sep 2009] (NCBI Entrez Gene Database, 100302129)

Genes (7):
- BCL2 (BCL2 apoptosis regulator)
- MIR1225 (microRNA 1225)
- TP53 (tumor protein p53)
- TLR2 (toll like receptor 2)
- PAX2 (paired box 2)
- MIR1915 (microRNA 1915)
- PROM1 (prominin 1)
